Gene list: artesunate
Species: Homo sapiens
Database: Harmonizome dataset CTD Gene-Chemical Interactions
Link: http://ctdbase.org/detail.go?type=chem&acc=C039726
Set type: chemical
Association: gene-chemical associations by manual literature curation
Measurement: association by literature curation

Genes (13):
CASP9, FAS, CAT, BCL2, CASP3, GSTP1, AIFM1, CYP2A6, YY1, BAX, PARP1, TPT1, SP1
